Organism: Homo sapiens
Source: Harmonizome dataset CCLE Cell Line Proteomics
Set type: cell line
Association: gene-cell line associations by differential expression of genes across cell lines
Measurement: protein expression by mass spectrometry

Genes (311):
FAHD2A, SLC25A17, TOLLIP, FEM1B, CHURC1, SYTL2, TMEM135, AKR7A3, SEZ6L2, GRAMD1A, LENG9, RPS29, ERRFI1, DCLK1, BPNT1, ATOX1, TPM1, ARMC9, DHODH, GMNN, SLC29A3, PLBD2, SGCD, TCTN3, CEP89,
ALKBH1, TSR2, SELENOO, CPTP, MEAK7, BLOC1S4, SEC14L2, TMT1A, SCARB1, TSC22D1, HAUS1, COPG2, REL, RABIF, DCP1B, NSL1, PLCB4, REPS1, PFDN1, OSBPL10, HMGA1, ADGRF1, TNRC6C, GOLPH3, GLCCI1,
ELMO2, PMPCA, NLE1, NOP58, MRPS17, CUEDC2, PPIC, LOXL4, MVD, EXOC5, CAMK2B, ANKRD28, UBE2L6, ARL14EP, PPP1R13L, RPL22L1, PDIA6, PARK7, UBE2H, ACTR2, SEMA3B, ACTG1, METTL18, INTS14, ANKHD1,
PALM2AKAP2, LSM12, PROM2, NCKAP1L, SLC11A2, MAP1A, ALDH4A1, H2BC1, C8orf33, MAPRE3, HNMT, KHDRBS1, OSBP2, PPM1L, HBG1, AARSD1, KIF2A, ENPP1, SFR1, RTF2, SUPV3L1, PAK1, RHPN2, ABHD16A, PAFAH2,
ALDH7A1, TUSC2, CTSS, PHF14, FMR1, CCL13, RNF2, RFC2, PSMA5, CASP2, DGKZ, SGSH, ACP2, SKIC3, LGALS9, HLA-B, SERPINE2, ZNF410, JPH2, UXS1, PIEZO1, AGPAT1, DHFR2, ACBD7, ZMIZ2,
SH3BP5, NCOA5, SRP68, PRKCE, PAXX, ICE1, HNRNPU, AMIGO2, PDHB, CDC45, TXNDC11, BGN, GPAA1, GPATCH8, EXOSC3, AGPAT4, STXBP1, TRIP6, SUGP2, PTPRJ, AP1B1, ING2, TPR, ARHGAP29, RBMXL2,
IPO9, HDAC1, NCKIPSD, PFKM, RERE, IQGAP2, KRT8, MKI67, ABHD17C, MALSU1, BACC1, FARS2, TRO, CARM1, PDE1C, BCORL1, TM9SF3, PRKACB, ARSL, PIK3CD, CNNM2, ITGA5, DNAJB6, UPF1, SEC23A,
NECAP2, RAB7A, GLRX, TTC9C, QPRT, RAB33B, DIS3, SETD2, NDUFA7, R3HDM4, TRIM33, DCTPP1, TAP1, ORC3, FRAS1, MTFR1L, DDX54, MAT2A, OTX2, PRDX3, AFP, PRPF8, KDM1A, ZCCHC24, CNKSR2,
CD74, TRIM27, KLF4, HDIP1, TECPR1, PHLDB3, PHYKPL, RBM4B, COL5A2, APLF, HMCN1, RBM15, CNN3, PRKCB, C1D, TMEM14C, CEMIP2, ZDHHC21, HLA-F, VPS13A, CRACDL, SPRED1, MAN2B2, MVP, TKFC,
SNRPA, NPM3, PCGF6, UBA5, AZGP1, ACVR1B, LRRC57, SRSF5, FYN, FZD1, MRM3, ISY1, RRN3, SLC4A1AP, GOLPH3L, LGALS3BP, HERPUD2, ETFB, HLA-C, NELL2, DHRS11, MAGI1, SNRNP35, NSUN4, R3HDM2,
PGM1, FURIN, TCP11L1, RAB2B, MAD1L1, ATG3, CTTNBP2NL, UNC45A, GSR, L3MBTL3, RRP12, MIER1, COA1, TBCB, TAPBP, FLII, NFKB1, ZSWIM8, VWA5A, N4BP1, TRANK1, HOGA1, SEMA3A, GATAD2B, RANGAP1,
SLC33A1, STAMBPL1, PPM1H, CMTM6, CETN2, GATA2, PGM5, PGK2, CBX2, WDR7, POC1B-GALNT4, CT45A1, ATM, UBE2Z, CDK4, CRAT, TPD52L2, MAP1B, PHF10, YY1AP1, ANXA2, ITPR2, ARFGAP2, OSBPL11, APOBEC3F,
SERPINB9, B3GALT6, CASP8, FYCO1, AHCY, TANGO2, MYLK, MINPP1, KLHL13, RALY, FN3KRP

Set: TE14_OESOPHAGUS
Esophageal Squamous Cell Carcinoma cell line (Cancer Cell Line Encyclopedia)
Link: https://depmap.org/portal/cell_line/TE14_OESOPHAGUS
